# proton-transporting V-type ATPase, V1 domain

Organism: Saccharomyces cerevisiae S288C
Source: Gene Ontology annotations
Aspect: cellular component
Evidence codes: IEA electronic annotation

A protein complex that forms part of a proton-transporting V-type ATPase and catalyzes ATP hydrolysis. The V1 complex consists of: (1) a globular headpiece with three alternating copies of subunits A and B that form a ring, (2) a central rotational stalk composed of single copies of subunits D and F, and (3) a peripheral stalk made of subunits C, E, G and H. Subunits A and B mediate the hydrolysis of ATP at three reaction sites associated with subunit A.

Genes annotated directly (3):
- VMA5 (H(+)-transporting V1 sector ATPase subunit C): part of, IEA
- VMA7 (H(+)-transporting V1 sector ATPase subunit F): part of, IEA
- VMA2 (H(+)-transporting V1 sector ATPase subunit B): part of, IEA

Further genes annotated to more specific terms (5):
VMA1, VMA10, VMA13, VMA4, VMA8

Identifier: GO:0033180
Parent terms: is a proton-transporting two-sector ATPase complex, catalytic domain; part of proton-transporting V-type ATPase complex
Child terms with annotated genes: vacuolar proton-transporting V-type ATPase, V1 domain (8)
